Organism: Homo sapiens
Source: Harmonizome dataset Klijn et al., Nat. Biotechnol., 2015 Cell Line Gene Expression Profiles
Set type: cell line
Association: gene-cell line associations by differential expression of gene across cell lines
Measurement: gene expression by RNA-seq

High expression (926):
FOSB, PXYLP1, COXFA4L3, TRIP10, HES1, IER5, C9orf85, LOC100132240, JUNB, PTGES, FOS, PEX6, GAA, ZNF133, ZC3H12A, TIGD2, ATF1, RAB31, MT-TV, CD14, TGFBR1, SMOX, IER2, METRNL, HBEGF,
MCMDC2, IGBP1, ZNF488, EEF1A1, TFPI, SMIM26, RPS20, BZW1, LINC00847, RNF149, PCTP, RACK1, RNF39, PLIN4, BAG1, ZFAS1, ACSF2, ADAMTSL4, NPAS2, RHOV, SNHG6, EGR1, TMEM45A, FXYD3, MT-TF,
FBXO28, WBP2, DRAM2, LTA4H, RUFY1, RPL38, RPS27, NENF, LGALS3BP, HEXIM1, RPL12, BHLHE40, PFDN5, ITGA1, RPS27A, ZFP36, NFKBIL1, CAGE1, CA9, LOC648771, AQP3, MIR3654, NR4A1, PTP4A2, MIR1307,
C3, PCED1B, TMEM68, TSPAN14, PELO, OSBP2, MIR423, PTPN3, TAF12, ATF3, ZNF354A, SOX7, RNASET2, ANKS1B, SH3YL1, SOCS3, LRRC8E, AVPI1, PROM2, ZNF691, METTL25B, BTG1, UTP25, RPL7A, DEGS1,
SRD5A3, MT1X, GAS5-AS1, SNORD89, EIF3F, MT-TS1, MOCS3, RAB25, RPL27A, SLC13A3, BLVRA, ACBD6, IER5L, SF3B6, KLHL2, PET117, TNFRSF10C, SHB, DHRS3, SOWAHC, NVL, UBE2D1, LOC100507546, NR1H3, LMBR1L,
UBAP1, UBE2Q2, TUFT1, ZNF561, PPP1R15B, NDUFS4, PGLS, SIK1, CDS1, PEX13, KIZ, RPL13AP5, TBC1D8, C1orf74, AGFG1, LCMT1, RPS14, MGAT1, PITPNC1, PTPRB, SCCPDH, CYB5R2, DUSP1, FXYD5, RPL36A,
EEF1G, C2CD2, TOMM20, LOC100506548, SNORD12C, SH2D3A, RPL27, SLC16A4, NOTCH3, LOC100129781, S100A14, EML2, TCEAL1, ATOSB, TBX6, RPL30, GALNT12, RPL23A, SLC45A3, JUN, HIGD2A, LOC100129550, EPB41L4A-AS1, ZNF337, CHMP1B,
KRTCAP3, SLC30A1, VCF1, METTL18, AIG1, ATP5MC2, NACA, ADIPOR1, ZNF805, CEACAM19, CSTB, NCOA7, ERMAP, SNORD49B, ARHGEF4, EXOC8, HMGN2P46, OTUB2, ZFP62, GPR108, ID1, COA6, TMC6, FOXK2, EPAS1,
STAT4, TTC7A, TSTD1, RND1, TRIM11, TMEM205, SUMO2, COQ10B, PABPC3, DDA1, RHOBTB2, RPL10, NME7, TMC4, ITPRIPL2, GBP2, PRICKLE4, AK4, IGSF8, RPL39, CHP1, SNHG32, CEL, NT5C1B-RDH14, ACOX1,
MT-TP, RPS18, FLOT1, THSD4, RBMX2, TAPBP, TIMM9, RND3, LAGE3P1, TNFAIP2, CSNK1E, CREG1, ATRAID, DUSP5, SIRPB2, CSF1R, RPS10, MIR4426, ZFYVE19, CILP2, SEPTIN9, GAS5, LOC100289495, CHID1, TRIM7,
FABP6, NOP53, VDAC2, ALDH3B1, IRF2BP2, LGALS8, IFNGR1, ARL8A, GPX4, PSME1, PPP1R26, LETMD1, TMEM250, MAPRE3, UBALD2, SYNE4, CDKN1A, CHMP5, DNAH17, SCPEP1, SPTSSA, TPBG, HSPA6, RPL9, MT-TD,
CASP8, EDARADD, RPL14, NAP1L1, C1QTNF6, MBD4, RPL29, CD46, RXRA, GSEC, CSGALNACT1, TMPRSS6, PMEPA1, SNHG5, SNORD95, RDH14, SKAP2, MIR23AHG, GSTK1, ZNF581, RPL36, TMA16, RPL31, SMIM22, FHOD3,
MICOS13, RDH10, KRT7, LYPD3, VAPA, MGC16275, SERINC2, GRN, PHLDA3, POLD4, GRAMD2A, ITGA2, BCAR3, MT-TT, RPS12, MAPK9, KRTCAP2, LIPA, SLC25A43, OST4, MYO18A, HEBP2, PHPT1, TRIB1, ANAPC11,
NAT9, FN3K, SLC16A3, RNF114, RPL13A, RHBDF2, ADIRF, NRIP1, ADA, PACSIN3, GM2A, TNFRSF1A, NSA2, TMEM91, MGST1, CLVS1, ATAD1, MRPL24, DIS3L2, PCMTD1, UTP14A, IL20RB, GAREM1, ERP44, CEPT1,
TMEM147, MTLN, RPL23, CDC42EP4, PSCA, NR4A2, IRF1, SPINT1, ENTREP3, SLC16A5, KLF10, TMEM165, TEN1, OGFR, RPS2, HIF1A-AS2, MYG1, CNIH4, SRCIN1, MTRNR2L2, CNOT12, CDK7, ADIRF-AS1, SLC39A11, NACA4P,
GJD3, RPS21, SCAMP1, YBX3, SNHG8, TRIM17, MAP2K1, RNPEP, COMMD6, YBX3P1, RPL7, ZNF416, HS6ST1, YIF1B, LTC4S, PTAFR, UBE2V1, ARRDC3, CDC26, SPATA2, PLEKHM1, MRPL18, CLCF1, PCNX2, DNAJC14,
ARAP3, RPLP2, ID3, RPS19, VEGFA, PSMB10, MT-TY, BBLN, STOM, PLEKHF1, SREK1IP1, RBM34, PGM1, GRB7, SNHG16, LDLRAD1, RPL41, PTP4A1, MT-TC, KRT10, PRSS27, UQCRB, PEDS1-UBE2V1, COG1, GNPTG,
EIF3E, RPS29, RNR2, EIF3H, ACYP2, TRAF3IP2, AMIGO2, CLK4, TSPAN31, PEDS1, TBC1D2, DNAJC4, ZBTB6, LOC728730, LOC100130093, CIRSR, RPL35, MT-TK, SNORD58B, TMEM242, C14orf93, HEY1, MMD, SIMC1, RPL4,
RAD23B, CNOT6, SLC29A3, NBR1, COX7C, DRC12, WIPF2, IL13RA1, NFKBIA, LRSAM1, LAMTOR2, ACKR2, ZNF687, EFNA1, ZNF264, NR1H2, UBE2R2, TMEM9, JMJD4, EGFL7, RIPK2, PNPLA2, DHRS7, RUNDC1, RPL37A,
R3HDM2, DSE, CYSRT1, CTSS, MOCOS, MRPL55, COX5B, ERGIC3, CATIP, KCTD18, ZNF419, ALKBH7, MMRN2, GRAMD1B, MIR4709, CCDC73, ELMO3, TMEM134, IL4R, CHMP4B, B4GALT5, C19orf33, PIM3, PSEN2, CRIPT,
MSRB1, MT-TL1, ESRRA, MFF, MT-TR, ZDHHC9, EGLN3, AMZ2, RARG, WDR26, B3GALT4, H3P6, GALT, UBXN1, MKKS, CEBPD, EFHD2, ZNF319, YIPF3, DAZAP2, ENKUR, RAB12, TFAP2A, HMGB3, OSBPL2,
SAMD8, ZNF341, LINC02210, SLC75A1, HSF2BP, SLC9A8, CDCP2, EIF2D, RPS24, UNC93B1, TMEM101, KNDC1, ZDHHC12, RPS9, EXOC3L1, CDK17, ATP5PD, DPY30, CRTC1, TMEM59, RAB5B, ANXA2P2, TM2D1, TYMP, CSNK1D,
RPL24, COG2, CRLF1, CAMK2N1, RPL18A, RETREG3, IDUA, NDUFV2, LGALS8-AS1, RPL26, AGBL5, KLHL26, NOMO3, YES1, LITAF, N4BP3, TGIF1, ZBTB7A, LPAR2, CLDN4, DCAF10, RPL19, F11R, TNS4, COX14,
MAML1, SMPD2, NFKBIZ, SNX5, MT-TW, RPL18, B4GALT1, ZNF165, MYLIP, SLC25A6, MDM2, ERAP2, DERA, RPL3, BAIAP2-DT, FDXR, PPP1R3D, RPL28, PLIN5, NDUFA1, CAPS, OTUD1, LYSMD1, DTX2, BCL3,
ARID3C, ODR4, BTNL9, RFNG, TBC1D9B, DPP7, GPR153, ACTA2, FAS, SLC11A2, CNOT2, WNK4, NECTIN4, SLU7, TWF1, SLC35F6, RALGPS2, ZNFX1, CATSPERH, PRPF6, OSER1, MAN2B1, NACA2, ZNF524, EPM2A,
SERTAD3, GNG5, CYB5R1, TMEM139, SOX15, MTRNR2L8, NXT1, LINC00294, LOC100130547, CYB5A, PLK3, TMEM94, LOC100129046, RPL13, RPS10-NUDT3, PTPN2, MRPL12, ADAM8, CD81, PABPC4, PAPPA, NTPCR, MAFK, PPP1R3B, HACL2,
PIGO, RNF130, XRN2, CARINH, GTF2H4, RPS15A, POLR1D, ADSS2, MRNIP, GATA3, NKIRAS2, FHL3, CRTC2, SVBP, LTBP2, RPL35A, GPR137B, PRKAB1, MT-TN, GNA15, RPL37, PIM1, AFAP1, PRCC, MAPKAPK2,
FBXL17, IFITM2, GMPR2, IER3, SULT1A2, PAM16, NHP2, POGK, ALDH3B2, LMTK3, RPS11, PRDX6, CEACAM1, PRKAG1, PSENEN, LDAF1, TOPORS, OPN3, DDR1, DNAJC17, TINAGL1, ACBD3, CFAP36, RPL23P8, NOPCHAP1,
MIR4647, MT-TM, ZNF768, BNIPL, ADCY3, LOC100508408, SEMA4C, TP53TG1, PROCR, TMEM120A, ZBTB7B, SUPT3H, IBTK, CHCHD6, TNFSF13B, TEAD3, PHLDA1, SNRPB2, MR1, PPDPF, SEMA4B, ABCA12, COX6B1, ZNF658, PIGT,
THAP9-AS1, CCNDBP1, EIF4B, TOMM7, STX6, FBXO27, PRELID3B, KMO, GBP3, UFC1, CAMLG, RPS13, FHIT, RPL22L1, SLC1A1, GALNT7, LINC00482, RPL10A, RPH3AL, PTGS1, HAUS4, NR1D1, FBXW9, ELOVL1, MPRIP,
NME2, ACBD4, RAPGEFL1, SAT1, CCNP, MYL12A, PRMT2, ACP6, LDLRAP1, ECH1, TRIM22, RPL22, NHSL3, CAMK2A, ZBTB12, NINJ1, RPS8, NECTIN1, OXLD1, RFK, INO80B, USP43, SPTLC1, DLK2, DNAJB1,
RPS27L, RPS3, AOX2P, PRXL2A, TANC2, PSMG2, UBE2L6, LSM12, NAA20, EIF4EBP3, SLC10A3, CAMK2G, SECTM1, TRAPPC2B, PDLIM5, CMPK1, MKNK2, SDC4, TBC1D22B, COX6C, TMEM53, USPL1, SERPINB1, SCAF8, GZF1,
ATP1B1, SNHG7, RPL34, PRSS8, MECR, SYTL4, ATP5F1E, ZNF846, FLVCR2, SERPINB6, TOM1L1, PLAAT4, ELF3, ZBED5, ITPRIP, COX7A2L, CATSPER1, TTC13, SLC27A5, NUTM2A-AS1, RPL19P12, SHISA5, PCDH1, SNORD4A, SPIDR,
EXT1, YIPF4, TCEA2, SNX31, TMEM254, TNIP1, SCARB1, SFT2D1, SMARCD2, SNORD15A, CLDN7, ZFAND3, PEX19, F12, RAB3D, POLR1H, SATL1, JAG1, LPGAT1, ZBTB45, ANXA9, PRKCH, MIR1291, SNORD68, SRGAP1,
CNPY2, TUBGCP2, SNAI1, PI4K2A, ZFP36L2, TAF1D, SOX13, MIDEAS, FRS2, PHF10, ZNF628, GDF15, SNORA2C, ADAM19, CTSD, EIF2A, RNF139, MIR4728, DUOX1, CCNB1IP1, ZNF185, SPECC1, SHC1, KAT14, MTX1,
PRR13, NCSTN, STAU1, RPL32, PPP1R13L, USF2, RPS5, ZNF408, EFNA5, CDC50A, DMPK, CELSR2, TRAM1, DUSP4, PWWP2B, ACOT13, LTBP3, TTC39C, AKTIP, DDB2, TSKU, NTN4, TMEM219, ZSCAN29, TMEM117,
NPC2, PRUNE1, RPL15, CLMB, GNG10, MGST3, C1orf56, MRPL45, TMEM192, NOB1, UGP2, CDK18, RPL17, SLC37A1, ETV7, PDE4D, CORO2A, MYL12B, PTGER4, FANK1, HSD17B1, TMCO1, TASP1, TAPT1-AS1, SOX9,
MPZL1

Low expression (656):
RNF34, ZNF823, KIDINS220, BBS4, SRSF10, POP5, ILKAP, NAA15, ZNF440, ZNF674, DET1, ZNF799, TBCCD1, SNORD98, KNTC1, MPHOSPH9, FANCB, SART3, GNL3L, ZNF763, UNC119B, POLE, ROPN1L, ZNF160, ZNF699,
SPECC1L, CHEK1, TRMU, RFC5, PEX26, ACRV1, ZNF20, KLHL18, GTSE1, DCK, DEPDC1B, ZNF700, TARDBP, GFM1, FANCD2, POMK, TOP3A, WDPCP, POLA1, ZNF442, RBM25, C10orf143, YWHAH-AS1, PPP2R3C, HIRA,
GINS4, CHIC1, GNB3, EXOG, DLEU2L, ARHGAP19-SLIT1, FOXRED1, RNASEH1, FANCD2OS, TACC1, LARS2, CTAGE7P, FOXM1, TOPBP1, LOC729603, CCAR1, H4C5, MFSD8, LOC100272217, CYB5R5, CDC45, ZNF252P-AS1, ANAPC7, MCM6, LRRC58,
STIL, ITGB1BP2, TICRR, CENPM, SHQ1, LOC100506127, GPR19, SFXN5, CENPC, CLSPN, ZNF625-ZNF20, DDIAS, PLK4, PPIP5K2, ZNF326, NOSTRIN, ZNF100, UBXN11, HAT1, GMPPB, NOL9, HNRNPA2B1, SLC22A1, ZNF852, ATAD5,
ABHD18, ZNF253, FANCI, ARHGAP19, ORC6, RAB30, BARD1, SMC4, GPR68, CLASP2, RSRC2, EZH2, ZNF493, LOC100506544, TUBGCP5, SLC23A3, ZFP69, ZNF670, POLQ, ZNF26, CPAP, PRC1, CIP2A, TCHP, TRAIP,
RBM19, ZNF599, SGO1, LIN54, AMIGO3, SMC2, KIF15, ZWILCH, KCNJ5-AS1, LYSMD4, FBXO30, ZNF833P, PRMT9, LOC100507424, KNL1, CRYBB2P1, BUB1, OGG1, CDCA5, AP3M2, CENPS-CORT, ZGRF1, LOC440300, GTF2A1, RCBTB2,
LOC100506014, GOLGA2P7, BLM, BORA, DIAPH3, LOC642846, RP2, SCARNA15, SNORD62B, CDK11A, RRM2, LOC100506282, WDR73, SPAG5, CEP128, BORCS5, CCDC134, ARGLU1, SAE1, PRC1-AS1, ZBTB40, FXN, LOH12CR2, CCDC150, STXBP5,
DNAJC3-DT, CFAP119, FANCM, TAF1, GUSBP15, SMC1A, C18orf54, SPC25, CENPS, C12orf43, MTMR10, TPK1, ANAPC5, CDK10, LOC100506922, CCNA2, ELP6, ESYT1, DRC3, LRCH3, LOC100129148, CPPED1, NCAPG, MIR1178, TADA2A,
RANBP1, CCDC77, TSR2, LOC100507462, LOC642423, LPIN1, APLN, UNC5CL, ERCC6L, TRIM66, NCAPH, METTL16, MLEC, KLHL9, POLA2, SYP, RECQL4, THUMPD3-AS1, LOC100133315, DHDDS, DYNC1LI1, STXBP5L, STAG3L3, FANCA, HUWE1,
HJURP, KDM8, MAD2L1, ARHGAP11A, MAP3K7CL, PAXBP1, NCAPD3, VPS33A, LUC7L2, LOC100505932, ATF7IP, TMEM116, L3MBTL2, MZT1, BUB1B, RBM5-AS1, UBP1, NONO, TMED8, PCDHB9, SRRT, RFC4, SNORD94, SMIM45, LOC283922,
CEP19, MIR761, ANKRD36C, RAD54L2, OGT, SMA4, ITFG2, RAD51AP1, LOC81691, MYBPC2, MIR4453HG, KAT2B, SKA1, ITGB1BP1, ESCO2, TBC1D2B, LEAP2, MRPS11, CREB1, UBAC2-AS1, ODC1, NUDT13, CDCA8, CLCN5, ABHD10,
WDR62, LSG1, SBNO1, TIA1, ORC1, SH2B3, HASPIN, ARRDC3-AS1, NEMP1, CCDC18, POC1A, SMYD4, HMG20A, PRDM10-DT, MIR590, ZNF485, MAP1A, ATPSCKMT, MEF2A, MIR4517, FAM222A, FLCN, PCNA-AS1, PI4KA, NCAPG2,
ERICH6, LOC730101, NUP88, TBC1D31, TNPO1, CRYGS, TUBB, SMPD5, ZNF782, SNORD110, ATP6V1G2-DDX39B, SLC12A2, SRSF1, MKI67, LOC100506124, GOLGA3, CIT, SEPTIN7P2, DDX39B, LOC100507131, ARHGAP11B, TPTE2P5, DDX55, STAG3L4, MCM5,
ALG10, TIMELESS, GOLIM4, FMC1, MCM10, NUP43, PIK3R1, KLHL27, H2AC7, ZNF70, GPAM, PMS2, DZIP3, DIS3, SUV39H1, PLK1, TRAPPC10, RANGAP1, RCC1L, ULK3, GPATCH11, SIN3A, CENPE, COPZ2, MCM7,
C5orf34, HNRNPA3P1, DSN1, PCYT1A, PPP5C, PTPN11, YEATS2, MIR922, GINS2, NOL10, KDM2B, CENPI, GNG13, RBM28, USP11, RBM5, PPCDC, ERCC8, SLC25A16, CENPN, PIF1, GSTA4, TAS2R19, DDX47, METTL3,
DACT3, BAZ1B, SIRAL2, R3HDM1, LSS, XRCC6, LOC220729, CENATAC, CEP85, SCAND2P, MRPL46, INE1, TMEM225B, NCBP3, ENTPD1-AS1, MAGIX, KCTD7, LOC389247, NRAV, ZNF789, ZMYND10, ALMS1, DNMT1, ITGAE, RBM12B-AS1,
FBXO48, MBLAC1, CLCN6, AQR, FIGNL1, IPO11, PLPBP, USP16, CKAP2, WDHD1, GAN, LMNB1, PLCXD1, BMP2K, KIF11, LOC256880, CLDND2, RPL23AP64, ANAPC4, DBF4, PHTF2, PNPLA7, MIR570, MIR548D1, PCNA,
INTS4, ATM, SLX4, KPNB1, SLC25A20, SMG9, MAGT1, NCOR1, ZNF136, UPF3B, ZNF81, NNT-AS1, FAM168A, LOC100505620, NRSN2, SP4, EDC3, NPPA-AS1, SKA3, VKORC1L1, HOOK3, PARP11, XRCC2, AGO3, TRIP13,
KCTD10, SMIM15, AP4B1-AS1, LOC90834, NUP188, LOC100505951, AKAP5, AURKB, ZNF273, MRPL49, CKAP2L, CENPK, MYADM, RBL1, LOC100128908, DDX12P, ANKRD24, MIR621, YWHAH, BTAF1, ATAD2, MIR4685, ALKBH8, POLE2, CCNF,
USP22, ENO3, NAA40, RRP7BP, TRPM7, KIFC1, NUP50, SHPK, INCENP, KLRA1P, ZNF674-AS1, CYP2D6, CABIN1, HNRNPR, RAPGEF6, UVSSA, CYP20A1, EMSY, RAD54L, ADPGK-AS1, MACF1, RAD51D, CHAF1A, HIRIP3, PITPNB,
ATRX, RASSF1, NDUFC1, UBA5, CENPT, AP4B1, MIR641, DNAJC22, ARHGAP17, SNHG21, PSMG1, PSMD9, CDCA2, ALG11, CCDC14, STIMATE-MUSTN1, LRP6, MTOR, PSMD11, SYNJ1, CHORDC1, PEAK1, STAG3L2, TPGS2, SPDYE1,
OSGEP, NHLRC2, PRKAR2A, PMS2P1, ANKRD36, TPP2, PI4K2B, SIRAL1, RIF1, FARP2, INTS6-AS1, UBXN7, KIF4A, MIS18A, SLC25A15, RABEP1, NUP205, ACAD8, E2F2, HERC1, ARL5B, KIF22, HCG27, CORO1C, TMEM145,
ZWINT, RSF1, NPAT, STAG1, LCTL, NRIP2, SNORD1A, EFHC1, GEN1, POFUT3, SFT2D2, ZNF101, UAP1L1, STMN1, BRCA1, PVRIG, NFE2L1, SLC7A11-AS1, RBBP7, CYP3A7, SNHG10, ZBED3-AS1, GATC, KMT5A, LOC100287329,
PWP1, MIR4691, PIN4P1, SGSM3, RAD51-AS1, LOC100507283, HDAC8, NUP160, ZNF76, DDI2, ZNF91, EMC3-AS1, KIF18B, ZNF506, ATE1OSP, LOC341056, LIN52, CBX6, BBS7, OTUD3, TMPO, DNA2, POLR2B, ACAP2, CIDEC,
LOC100287290, ARL13B, CDC25A, PPTC7, CCP110, METAP1D, MND1, NEU3, PAXBP1-AS1, VTI1A, UBR7, TMPRSS5, AGO2, CNTROB, SPIN2B, UBE3A, EIF2B1, PBRM1, LOC100289361, GPN2, CEP295, RIC8B, LOC100507306, BRI3BP, ZNF709,
PCDHB13, C2CD3, DCTN1, OIP5, TEX30, PMS2P2, ZNF558, C20orf96, LRTM3, POLR1A, NDUFA6, LOC399900, MYH15, RFC2, SGO2, DNAAF10, RLIM, SMG6, SPC24, NUDT7, ALMS1P1, CDK11B, GNB1, ZNF680, UBA1,
SIK3, TNRC6B, CFAP70, SACM1L, SFI1, SMARCA5-AS1

Gene set: NCI-H1666
disease: adenocarcinoma; bronchoalveolar carcinoma (lung primary) (Cell Line Ontology, CLO_0008009)
